Organism: Arabidopsis thaliana
Source: Gene Ontology annotations
Aspect: biological process
Evidence codes: IGI genetic interaction

Genes annotated directly (1):
- TCP10 (TCP domain protein 10): acts upstream of or within, IGI with TCP24, TCP3, TCP4, TCP2 PMID:18805992

GO term: positive regulation of development, heterochronic
Any process that modulates the consistent predetermined time point at which an integrated living unit or organism progresses from an initial condition to a later condition and increases the rate at which this time point is reached.
Identifier: GO:0045962
Synonyms: up regulation of development, heterochronic; up-regulation of development, heterochronic; upregulation of development, heterochronic
Parent terms: is a regulation of development, heterochronic
